Haplochromis nubilus: curated Gene Ontology annotations
Source: UniProt-GOA
Evidence codes: ISS sequence or structural similarity

glucose-6-phosphatase activity (molecular function, GO:0004346)
- g6pc1 (Glucose-6-phosphatase catalytic subunit 1): enables, ISS

endoplasmic reticulum membrane (cellular component, GO:0005789)
- g6pc1: located in, ISS
